Organism: Mus musculus
Source: MSigDB 2026.2.Mm, Mammalian Phenotype Ontology

Members (16):
- Slc30a2 (solute carrier family 30 (zinc transporter), member 2)
- Zfp36l3 (zinc finger protein 36, C3H type-like 3)
- Ap3d1 (adaptor-related protein complex 3, delta 1 subunit)
- Slc39a8 (solute carrier family 39 (metal ion transporter), member 8)
- Cttnbp2 (cortactin binding protein 2)
- Slc35e1 (solute carrier family 35, member E1)
- Grn (granulin)
- Slc30a4 (solute carrier family 30 (zinc transporter), member 4)
- Slc30a7 (solute carrier family 30 (zinc transporter), member 7)
- Ap3b2 (adaptor-related protein complex 3, beta 2 subunit)
- Slc30a8 (solute carrier family 30 (zinc transporter), member 8)
- Slc39a5 (solute carrier family 39 (metal ion transporter), member 5)
- Slc30a3 (solute carrier family 30 (zinc transporter), member 3)
- Ap3b1 (adaptor-related protein complex 3, beta 1 subunit)
- Atp7b (ATPase, copper transporting, beta polypeptide)
- Slc39a14 (solute carrier family 39 (zinc transporter), member 14)

Gene set: MP_ABNORMAL_ZINC_HOMEOSTASIS
anomaly in the processes involved in the maintenance of an internal equilibrium of zinc that normally is a cofactor in many proteins
Exact source: MP:0009615
